RPS6KB2 (ribosomal protein S6 kinase B2)
Homo sapiens, KEA3, Cheng.KSIN library

Content: kinase-substrate interactions compiled by Cheng and colleagues

Substrates (7):
EEF2K ETS1 GNA12 HSPB1 KRT18 PRKACA RICTOR
